TP73 (tumor protein p73)
Homo sapiens, ChEA3 tissue library, hematopoietic

Content: genes co-expressed with the factor in samples of this tissue

Co-expressed genes (300):
FOXA2, RPS2, BTN1A1, EEF2, CYP26A1, APOBEC3AP1, RP11-143E21.1, PRRC2A, CCDC106, GJD3, KISS1R, RP11-815J4.7, GPC3, VARS1, PRDX1, LRRC38, B3GNT3, DLX1, HMX3, BAG6, OPLAH, SF3A2, INPPL1, SLC4A2, KHSRP,
LONP1, HNRNPL, PPP1R9B, RP1-151B14.9, NEURL4, NELFB, WNT6, ATXN2L, TMUB1, NDOR1, RP11-5A19.5, HMGA1P1, HMGA1, SCRIB, LRP3, DAZAP1, SREBF2, FDXR, KIFC1, PTBP1, KLHL17, EXOC3L1, ESRRA, PPM1F, TRAF7,
ZNF598, SCAF1, DCAF15, KIRREL2, ZIC2, U2AF2, FOXP4, NACC1, DNASE1L2, ECI1, SRMS, SENP3, UBE2S, AMH, PRR12, USP20, TELO2, AMDHD2, PSMD3, NRARP, UBE2M, SH3BP5L, DVL1, HIRA, ANAPC2,
ZNF768, SEMA3G, MMP15, ELK1, CCM2L, FBXL19, OAS3, AJM1, TMEM54, LINGO1, RBM42, MGAT4B, ATF5, SLC1A5, CELSR2, ABHD16B, DGCR2, EIF4A1, TSHZ3, ARHGEF2, NUP210, RP11-805F19.4, ACTN4, SLC2A4RG, SDF4,
KLF16, REEP6, KIFC2, SREBF1, MTSS2, ABHD17A, SLC25A10, ARVCF, AP3D1, MYO7A, SYMPK, EIF5A, AARS1, HCN2, CTB-60B18.10, CNOT3, BOP1, LPCAT1, DIAPH1, AC002310.11, ITPKA, DDIT4, ZNF777, YDJC, INO80E,
ATP13A1, HDGF, LRFN4, GANAB, HSFX1, MTA2, CCNO, KDM5C, SP9, ANKRD63, RPL4, CALM3, CAPN15, SESN2, DNM2, ERF, AP1S1, LMNB2, BARX1, SIT1, DLX5, AC234582.2, CBX8, NFKBIL1, FSCN2,
EPOP, RP11-343C2.11, HNRNPUL1, HMGA1P8, DDX54, CEP131, CTD-2575K13.6, MDFI, HS6ST2, PKP3, ADAT3, SEPTIN5, TRIB3, MAZ, ATAD3A, PCSK4, CHAC1, GSK3A, H2AX, RCOR2, PRPF19, POLRMT, ZNF865, PCBP1, RANBP1,
GRIN2D, UPF1, SHMT2, KCNS3, RAC3, FEZF1, RECQL4, CDC50A, TSKS, CLPTM1, EIF4G1, RASIP1, RPL6, SIX5, TRAJ58, REXO1, GTF2H4, KLK1, SCYL1, DDX39B, MTA1, PKMYT1, KCNJ4, GOLGA2P7, RABL6,
RP13-39P12.2, SH3GLB2, TMEM259, IL22RA1, RPS9, TTLL12, RNASEH1P2, JAG2, IFNA21, CARM1, DYNC2I2, LRP5, CSAG4, RAVER1, NOTUM, CDC34, CORO1B, HMX2, ASB9P1, MAP2K2, RALY, RAB35, CYC1, TP53I11, NCOR2,
USP19, CSK, DGKZ, GREP1, PKN1, LA16C-60H5.7, HSF1, CAMSAP3, PDLIM1, ZBTB12, SSBP4, NOC2L, DOT1L, SNCB, DPP9, PPP6R1, MYRF, LMNTD2, RP11-31H15.2, TMEM129, FIBCD1, WDR81, DPP7, AC018641.7, ICAM5,
CCAR2, ABR, ASPNAT, PGAM1, CLUH, HIC2, NOP9, KLC2, CPSF1, CBARP, PCNX3, GNB2, UBE2SP1, UBTF, PFN1, HOXA13, CPTP, PIM1, UFSP1, SNRNP70, WBP1LP2, RPSA, SMTNL2, SSTR3, AP2A1,
RP11-496I2.5, NSMF, PGAP6, IGHVII-22-1, MED15, SLC52A2, AKT1, SNAPC2, HOXB9, RHOT2, CTU1, EIF4H, RPL7A, STAC3, SH3BP1, IRAK1, BTBD2, TRIM28, PYCR1, CDT1, SPMAP2, CHTF8, CLCN7, ZNF503, PTPN23
